microRNA set: Parkinson disease (part 1 of 2)
Species: Homo sapiens
Database: miEAA, KEGG mature

microRNAs (1783):
hsa-miR-5692c, hsa-miR-19a-5p, hsa-miR-4763-3p, hsa-miR-4639-3p, hsa-miR-513c-5p, hsa-miR-135a-5p, hsa-miR-6747-5p, hsa-miR-5197-3p, hsa-miR-4739, hsa-miR-2117, hsa-miR-3126-5p, hsa-miR-562, hsa-miR-4524a-3p, hsa-miR-4439, hsa-miR-216a-5p, hsa-miR-3657, hsa-miR-331-3p, hsa-miR-4722-3p, hsa-miR-3692-3p, hsa-miR-5191, hsa-miR-653-5p, hsa-miR-5192, hsa-miR-1283, hsa-miR-135b-3p, hsa-miR-107,
hsa-miR-6806-5p, hsa-miR-6843-3p, hsa-miR-4443, hsa-miR-6732-5p, hsa-miR-521, hsa-miR-3128, hsa-miR-218-1-3p, hsa-miR-3127-3p, hsa-miR-6771-3p, hsa-miR-219b-5p, hsa-miR-10a-3p, hsa-miR-19a-3p, hsa-miR-676-3p, hsa-miR-4519, hsa-miR-522-5p, hsa-miR-6836-3p, hsa-miR-3123, hsa-miR-126-5p, hsa-miR-6776-5p, hsa-miR-616-5p, hsa-miR-2110, hsa-miR-4483, hsa-miR-4469, hsa-miR-140-3p, hsa-miR-4524a-5p,
hsa-miR-429, hsa-miR-4676-3p, hsa-miR-609, hsa-miR-3160-3p, hsa-miR-6775-3p, hsa-miR-6757-3p, hsa-miR-3065-5p, hsa-miR-130a-5p, hsa-miR-6720-5p, hsa-miR-3616-3p, hsa-miR-887-5p, hsa-miR-92b-5p, hsa-miR-6504-3p, hsa-miR-607, hsa-miR-5693, hsa-miR-4325, hsa-miR-4709-3p, hsa-miR-5572, hsa-miR-142-3p, hsa-miR-548e-3p, hsa-miR-5094, hsa-miR-32-5p, hsa-miR-3168, hsa-miR-498-5p, hsa-miR-6165,
hsa-miR-4430, hsa-miR-6814-5p, hsa-miR-4488, hsa-miR-6780b-5p, hsa-miR-1587, hsa-miR-5010-3p, hsa-miR-4447, hsa-miR-4481, hsa-miR-580-3p, hsa-miR-3975, hsa-let-7a-5p, hsa-miR-186-3p, hsa-miR-6511b-5p, hsa-miR-122-5p, hsa-miR-8064, hsa-miR-8065, hsa-miR-548au-3p, hsa-miR-6826-5p, hsa-miR-548as-3p, hsa-miR-6780a-5p, hsa-miR-5581-5p, hsa-miR-6765-5p, hsa-miR-4642, hsa-miR-4670-3p, hsa-miR-379-5p,
hsa-miR-25-3p, hsa-miR-3945, hsa-miR-4531, hsa-miR-15a-3p, hsa-miR-510-3p, hsa-miR-6886-3p, hsa-miR-3184-3p, hsa-miR-3187-3p, hsa-miR-221-5p, hsa-miR-663a, hsa-miR-6515-5p, hsa-miR-4512, hsa-miR-589-5p, hsa-miR-5590-3p, hsa-miR-6800-3p, hsa-miR-5703, hsa-miR-520g-5p, hsa-miR-502-5p, hsa-miR-4697-3p, hsa-miR-6817-3p, hsa-miR-216a-3p, hsa-miR-874-3p, hsa-miR-377-3p, hsa-miR-5579-5p, hsa-miR-513c-3p,
hsa-miR-1914-5p, hsa-miR-6513-5p, hsa-miR-7107-3p, hsa-miR-3689c, hsa-miR-302c-5p, hsa-miR-6080, hsa-miR-210-3p, hsa-miR-6126, hsa-miR-7106-5p, hsa-miR-6746-5p, hsa-miR-548t-3p, hsa-miR-499a-3p, hsa-miR-602, hsa-miR-891b, hsa-miR-6792-3p, hsa-miR-943, hsa-miR-6511a-5p, hsa-miR-4793-3p, hsa-miR-2113, hsa-miR-3679-5p, hsa-miR-98-5p, hsa-miR-320d, hsa-miR-185-3p, hsa-miR-1537-5p, hsa-miR-4282,
hsa-miR-1273h-5p, hsa-miR-6873-5p, hsa-miR-19b-3p, hsa-miR-6074, hsa-miR-509-5p, hsa-miR-4323, hsa-miR-1276, hsa-miR-4775, hsa-miR-632, hsa-miR-4289, hsa-miR-5701, hsa-miR-3622a-3p, hsa-miR-3185, hsa-miR-7155-5p, hsa-miR-4425, hsa-miR-8072, hsa-miR-5007-5p, hsa-miR-6499-3p, hsa-miR-383-5p, hsa-miR-6873-3p, hsa-miR-582-5p, hsa-miR-4273, hsa-miR-3065-3p, hsa-miR-3064-5p, hsa-miR-346,
hsa-miR-153-5p, hsa-miR-766-3p, hsa-miR-3193, hsa-miR-519c-5p, hsa-miR-622, hsa-miR-6131, hsa-miR-541-5p, hsa-miR-4476, hsa-miR-548ab, hsa-miR-4309, hsa-miR-570-5p, hsa-miR-670-3p, hsa-miR-5187-5p, hsa-miR-1343-5p, hsa-miR-7151-3p, hsa-miR-103a-3p, hsa-miR-4699-3p, hsa-miR-4456, hsa-miR-6089, hsa-miR-6756-3p, hsa-miR-324-3p, hsa-miR-3175, hsa-miR-4654, hsa-miR-1909-3p, hsa-miR-548u,
hsa-miR-5195-5p, hsa-miR-2277-3p, hsa-miR-103a-2-5p, hsa-miR-3130-5p, hsa-miR-3913-5p, hsa-miR-4700-5p, hsa-miR-8071, hsa-miR-510-5p, hsa-miR-4498, hsa-let-7i-5p, hsa-miR-6777-5p, hsa-miR-6894-5p, hsa-miR-1237-5p, hsa-miR-16-5p, hsa-miR-5698, hsa-miR-548p, hsa-miR-548ay-5p, hsa-miR-3611, hsa-miR-6757-5p, hsa-miR-3187-5p, hsa-miR-141-5p, hsa-miR-124-3p, hsa-miR-6858-5p, hsa-miR-4662b, hsa-miR-373-3p,
hsa-miR-548g-5p, hsa-miR-548y, hsa-miR-1178-5p, hsa-miR-190b-5p, hsa-miR-4741, hsa-miR-376a-5p, hsa-miR-5699-3p, hsa-miR-1272, hsa-miR-4723-5p, hsa-miR-4251, hsa-miR-4667-5p, hsa-miR-16-2-3p, hsa-miR-548ad-5p, hsa-miR-584-3p, hsa-miR-4777-3p, hsa-miR-4751, hsa-miR-34a-5p, hsa-miR-571, hsa-miR-6751-5p, hsa-miR-4648, hsa-miR-32-3p, hsa-miR-125b-5p, hsa-miR-4747-3p, hsa-miR-922, hsa-miR-1908-5p,
hsa-miR-26b-3p, hsa-miR-3658, hsa-miR-208a-5p, hsa-miR-4521, hsa-miR-6735-3p, hsa-miR-615-3p, hsa-miR-6762-5p, hsa-miR-4694-3p, hsa-miR-143-5p, hsa-miR-4538, hsa-miR-6733-3p, hsa-miR-1323, hsa-miR-6502-5p, hsa-miR-548ag, hsa-miR-6809-3p, hsa-miR-155-3p, hsa-miR-4632-5p, hsa-miR-374c-5p, hsa-miR-7977, hsa-miR-548a-5p, hsa-miR-1244, hsa-miR-367-3p, hsa-miR-3161, hsa-miR-3616-5p, hsa-miR-744-5p,
hsa-let-7g-3p, hsa-miR-3941, hsa-let-7a-2-3p, hsa-miR-494-3p, hsa-miR-628-3p, hsa-miR-20a-5p, hsa-miR-6855-5p, hsa-miR-3655, hsa-miR-1207-5p, hsa-miR-342-5p, hsa-miR-1303, hsa-miR-326, hsa-miR-29c-3p, hsa-miR-4424, hsa-miR-548o-5p, hsa-miR-222-5p, hsa-miR-6852-3p, hsa-miR-190a-5p, hsa-miR-216b-5p, hsa-miR-548ae-3p, hsa-miR-3176, hsa-miR-320a-3p, hsa-miR-6828-5p, hsa-miR-586, hsa-miR-4701-3p,
hsa-miR-1296-3p, hsa-miR-889-5p, hsa-miR-4326, hsa-miR-5009-3p, hsa-miR-5008-3p, hsa-miR-8073, hsa-miR-3689d, hsa-miR-23b-3p, hsa-miR-548ac, hsa-miR-3666, hsa-miR-718, hsa-miR-4455, hsa-miR-520c-3p, hsa-miR-2052, hsa-miR-483-3p, hsa-miR-6872-3p, hsa-miR-6808-5p, hsa-miR-4418, hsa-miR-4662a-3p, hsa-miR-134-3p, hsa-miR-128-1-5p, hsa-miR-298, hsa-miR-4768-3p, hsa-miR-548ay-3p, hsa-miR-4511,
hsa-miR-320c, hsa-miR-4682, hsa-miR-933, hsa-miR-6786-5p, hsa-miR-6864-5p, hsa-miR-876-5p, hsa-miR-6876-5p, hsa-miR-5702, hsa-miR-5582-3p, hsa-miR-877-3p, hsa-miR-6721-5p, hsa-miR-1260a, hsa-miR-4645-5p, hsa-miR-513a-3p, hsa-miR-500a-5p, hsa-miR-381-3p, hsa-miR-211-3p, hsa-miR-548ak, hsa-miR-92a-3p, hsa-miR-5003-5p, hsa-miR-3911, hsa-miR-25-5p, hsa-miR-3659, hsa-miR-200c-5p, hsa-miR-132-5p,
hsa-miR-4753-5p, hsa-miR-4474-5p, hsa-miR-4733-3p, hsa-miR-30e-5p, hsa-miR-4804-5p, hsa-miR-3133, hsa-miR-6797-3p, hsa-miR-1229-3p, hsa-miR-139-5p, hsa-miR-4262, hsa-miR-4662a-5p, hsa-miR-6783-5p, hsa-miR-4780, hsa-miR-1252-3p, hsa-miR-4438, hsa-miR-3622a-5p, hsa-miR-6805-3p, hsa-miR-485-5p, hsa-miR-1537-3p, hsa-miR-6870-3p, hsa-miR-603, hsa-miR-134-5p, hsa-miR-5088-3p, hsa-miR-3928-3p, hsa-miR-4302,
hsa-miR-4269, hsa-miR-4731-3p, hsa-miR-145-5p, hsa-miR-224-5p, hsa-miR-5186, hsa-miR-504-3p, hsa-miR-5684, hsa-miR-4310, hsa-miR-4793-5p, hsa-miR-3619-5p, hsa-miR-585-5p, hsa-miR-595, hsa-miR-7849-3p, hsa-miR-548b-3p, hsa-miR-6884-5p, hsa-miR-340-3p, hsa-miR-548x-5p, hsa-miR-4646-5p, hsa-miR-7976, hsa-miR-29a-3p, hsa-miR-7975, hsa-miR-4643, hsa-miR-1915-3p, hsa-miR-3140-5p, hsa-miR-4783-5p,
hsa-miR-6083, hsa-miR-30c-1-3p, hsa-miR-99a-5p, hsa-miR-665, hsa-miR-450a-1-3p, hsa-miR-1295a, hsa-miR-7106-3p, hsa-miR-3689b-3p, hsa-miR-551b-5p, hsa-miR-6853-5p, hsa-miR-4426, hsa-miR-425-5p, hsa-miR-892b, hsa-miR-5579-3p, hsa-miR-3136-5p, hsa-miR-769-5p, hsa-miR-6815-5p, hsa-miR-513b-5p, hsa-miR-200b-3p, hsa-miR-5190, hsa-miR-6890-5p, hsa-miR-4716-5p, hsa-miR-1825, hsa-miR-548s, hsa-miR-185-5p,
hsa-miR-212-3p, hsa-miR-4649-3p, hsa-miR-8063, hsa-miR-302a-3p, hsa-miR-496, hsa-miR-4446-5p, hsa-miR-3977, hsa-miR-3663-3p, hsa-miR-520h, hsa-miR-6773-3p, hsa-miR-4704-5p, hsa-miR-8059, hsa-miR-3605-5p, hsa-miR-5706, hsa-miR-18a-3p, hsa-miR-890, hsa-miR-885-5p, hsa-miR-4669, hsa-miR-508-5p, hsa-miR-4688, hsa-miR-4435, hsa-miR-105-5p, hsa-miR-1913, hsa-miR-5001-3p, hsa-miR-4705,
hsa-miR-3960, hsa-miR-520b-3p, hsa-miR-4786-5p, hsa-miR-6758-3p, hsa-miR-6783-3p, hsa-miR-148b-5p, hsa-let-7c-5p, hsa-miR-3926, hsa-miR-26b-5p, hsa-miR-6835-3p, hsa-miR-4330, hsa-miR-5011-5p, hsa-miR-655-3p, hsa-miR-6506-5p, hsa-miR-4736, hsa-miR-4697-5p, hsa-miR-6756-5p, hsa-miR-6752-5p, hsa-miR-6768-5p, hsa-miR-8060, hsa-miR-6127, hsa-miR-20b-5p, hsa-miR-6892-3p, hsa-miR-8077, hsa-miR-5691,
hsa-miR-6799-5p, hsa-miR-548am-5p, hsa-miR-409-5p, hsa-miR-302b-3p, hsa-miR-373-5p, hsa-miR-6733-5p, hsa-miR-215-3p, hsa-miR-613, hsa-miR-196a-5p, hsa-miR-6871-3p, hsa-miR-6741-3p, hsa-miR-6848-3p, hsa-miR-548aq-3p, hsa-miR-552-5p, hsa-miR-29b-3p, hsa-miR-616-3p, hsa-miR-8086, hsa-miR-3675-3p, hsa-miR-4504, hsa-miR-3685, hsa-miR-93-3p, hsa-miR-1304-3p, hsa-miR-3120-3p, hsa-miR-18b-3p, hsa-miR-1184,
hsa-miR-424-5p, hsa-miR-652-3p, hsa-miR-4436b-3p, hsa-miR-1910-3p, hsa-miR-3619-3p, hsa-miR-6766-5p, hsa-miR-4421, hsa-miR-668-5p, hsa-miR-30a-5p, hsa-miR-148a-3p, hsa-miR-4266, hsa-miR-4800-5p, hsa-miR-7158-3p, hsa-miR-3606-5p, hsa-miR-335-3p, hsa-miR-146a-5p, hsa-miR-4678, hsa-miR-199a-5p, hsa-miR-509-3-5p, hsa-miR-3180, hsa-miR-6720-3p, hsa-miR-3116, hsa-miR-4537, hsa-miR-3938, hsa-miR-495-3p,
hsa-miR-3156-3p, hsa-miR-940, hsa-let-7b-3p, hsa-miR-2054, hsa-miR-33a-3p, hsa-miR-128-2-5p, hsa-miR-369-3p, hsa-miR-1292-3p, hsa-miR-26a-5p, hsa-miR-488-3p, hsa-miR-2467-3p, hsa-miR-3663-5p, hsa-miR-4765, hsa-miR-8080, hsa-miR-629-3p, hsa-miR-6753-3p, hsa-miR-608, hsa-miR-17-3p, hsa-miR-3617-5p, hsa-miR-875-3p, hsa-miR-218-5p, hsa-miR-7153-3p, hsa-miR-4471, hsa-miR-3150b-3p, hsa-miR-548d-5p,
hsa-miR-7150, hsa-miR-5587-3p, hsa-miR-620, hsa-miR-6734-3p, hsa-miR-4799-5p, hsa-miR-4760-3p, hsa-miR-760, hsa-miR-6877-3p, hsa-miR-4428, hsa-miR-302d-3p, hsa-miR-499a-5p, hsa-miR-519a-5p, hsa-miR-1246, hsa-miR-1251-5p, hsa-miR-4635, hsa-miR-4764-5p, hsa-miR-7159-5p, hsa-miR-1299, hsa-miR-4288, hsa-miR-570-3p, hsa-miR-4786-3p, hsa-miR-519b-5p, hsa-miR-21-5p, hsa-miR-3909, hsa-miR-3117-5p,
hsa-miR-4453, hsa-miR-541-3p, hsa-miR-454-3p, hsa-miR-4257, hsa-miR-676-5p, hsa-miR-4742-3p, hsa-miR-6743-5p, hsa-miR-1252-5p, hsa-miR-205-3p, hsa-miR-4717-5p, hsa-miR-642b-3p, hsa-miR-4666a-5p, hsa-miR-208a-3p, hsa-miR-4782-5p, hsa-miR-143-3p, hsa-miR-181d-3p, hsa-miR-574-5p, hsa-let-7f-5p, hsa-miR-939-5p, hsa-miR-329-3p, hsa-miR-448, hsa-miR-3197, hsa-miR-2276-5p, hsa-miR-181a-5p, hsa-miR-6748-5p,
hsa-miR-301b-3p, hsa-miR-6868-3p, hsa-miR-372-5p, hsa-miR-4259, hsa-miR-374b-3p, hsa-miR-6797-5p, hsa-miR-378g, hsa-miR-362-3p, hsa-miR-4776-5p, hsa-miR-873-5p, hsa-miR-3158-5p, hsa-miR-6895-5p, hsa-miR-1914-3p, hsa-miR-4693-3p, hsa-miR-1301-5p, hsa-miR-4726-5p, hsa-miR-151b, hsa-miR-6715b-3p, hsa-miR-5590-5p, hsa-miR-6832-5p, hsa-miR-548at-3p, hsa-miR-548an, hsa-miR-605-5p, hsa-miR-3927-3p, hsa-miR-548au-5p,
hsa-miR-548k, hsa-miR-4306, hsa-miR-30b-3p, hsa-miR-4695-3p, hsa-miR-3154, hsa-miR-10b-5p, hsa-miR-4716-3p, hsa-miR-196a-3p, hsa-miR-5002-5p, hsa-miR-587, hsa-miR-3189-3p, hsa-miR-200c-3p, hsa-miR-129-5p, hsa-miR-769-3p, hsa-miR-449c-3p, hsa-miR-664b-3p, hsa-miR-3146, hsa-miR-6874-3p, hsa-miR-5583-3p, hsa-miR-30c-2-3p, hsa-miR-5680, hsa-miR-548ar-3p, hsa-miR-599, hsa-miR-4527, hsa-miR-3925-5p,
hsa-miR-3181, hsa-miR-449a, hsa-miR-6847-5p, hsa-miR-3147, hsa-miR-371a-5p, hsa-miR-3150a-3p, hsa-miR-4749-5p, hsa-miR-3622b-3p, hsa-miR-619-3p, hsa-miR-4328, hsa-miR-4664-5p, hsa-miR-148b-3p, hsa-miR-6833-3p, hsa-miR-1827, hsa-miR-4486, hsa-miR-1286, hsa-miR-605-3p, hsa-miR-4804-3p, hsa-miR-1273h-3p, hsa-miR-6846-5p, hsa-miR-1293, hsa-miR-6812-3p, hsa-miR-6090, hsa-miR-6124, hsa-miR-6514-3p,
hsa-miR-548aq-5p, hsa-miR-6504-5p, hsa-miR-5195-3p, hsa-miR-340-5p, hsa-miR-519e-5p, hsa-miR-6795-5p, hsa-miR-6875-3p, hsa-miR-938, hsa-miR-6739-5p, hsa-miR-7850-5p, hsa-miR-548o-3p, hsa-miR-203b-3p, hsa-miR-7-5p, hsa-miR-937-5p, hsa-miR-450b-5p, hsa-miR-548bb-5p, hsa-miR-802, hsa-miR-4432, hsa-miR-8057, hsa-miR-16-1-3p, hsa-miR-490-3p, hsa-miR-203a-3p, hsa-miR-6738-5p, hsa-miR-759, hsa-miR-1266-3p,
hsa-miR-523-5p, hsa-miR-6739-3p, hsa-miR-4644, hsa-miR-762, hsa-miR-6884-3p, hsa-miR-4659b-3p, hsa-miR-6878-3p, hsa-miR-7152-5p, hsa-miR-548a-3p, hsa-miR-549a-3p, hsa-miR-3125, hsa-miR-4533, hsa-miR-27b-3p, hsa-miR-5689, hsa-miR-5001-5p, hsa-miR-4514, hsa-miR-7113-5p, hsa-miR-6792-5p, hsa-miR-641, hsa-miR-4749-3p, hsa-miR-548ah-3p, hsa-miR-125b-2-3p, hsa-miR-548n, hsa-miR-181c-3p, hsa-miR-6851-5p,
hsa-miR-215-5p, hsa-miR-499b-3p, hsa-miR-627-3p, hsa-miR-6827-3p, hsa-miR-29a-5p, hsa-miR-6788-3p, hsa-miR-7113-3p, hsa-miR-28-3p, hsa-miR-924, hsa-miR-7154-5p, hsa-miR-1470, hsa-miR-7157-3p, hsa-miR-4292, hsa-miR-7855-5p, hsa-miR-423-3p, hsa-miR-195-3p, hsa-miR-6750-5p, hsa-miR-4755-5p, hsa-miR-1180-5p, hsa-miR-30d-3p, hsa-miR-6765-3p, hsa-miR-99b-3p, hsa-miR-184, hsa-miR-590-3p, hsa-miR-6760-3p,
hsa-miR-3129-5p, hsa-miR-6128, hsa-miR-1268a, hsa-miR-3665, hsa-miR-4536-5p, hsa-miR-4695-5p, hsa-miR-4668-5p, hsa-miR-548w, hsa-miR-1468-3p, hsa-miR-568, hsa-miR-3167, hsa-miR-4274, hsa-miR-27b-5p, hsa-miR-623, hsa-miR-6715b-5p, hsa-miR-8082, hsa-miR-3674, hsa-miR-6507-5p, hsa-miR-4690-3p, hsa-miR-296-3p, hsa-miR-548aa, hsa-miR-519d-3p, hsa-miR-6795-3p, hsa-miR-455-5p, hsa-miR-433-3p,
hsa-miR-1307-3p, hsa-miR-5696, hsa-miR-30a-3p, hsa-miR-6751-3p, hsa-miR-153-3p, hsa-miR-1180-3p, hsa-miR-130b-3p, hsa-miR-4423-5p, hsa-miR-4280, hsa-miR-361-3p, hsa-miR-6769b-3p, hsa-miR-1324, hsa-miR-6133, hsa-miR-1247-3p, hsa-miR-4720-5p, hsa-miR-4712-3p, hsa-miR-513a-5p, hsa-miR-4436b-5p, hsa-miR-142-5p, hsa-miR-6130, hsa-miR-3179, hsa-miR-6069, hsa-miR-28-5p, hsa-miR-548ao-3p, hsa-miR-4766-5p,
hsa-miR-2355-3p, hsa-miR-214-3p, hsa-miR-1257, hsa-miR-5688, hsa-miR-6786-3p, hsa-miR-1291, hsa-miR-126-3p, hsa-miR-376a-3p, hsa-miR-3689f, hsa-miR-4524b-5p, hsa-miR-548am-3p, hsa-miR-4433a-3p, hsa-miR-204-3p, hsa-miR-4650-5p, hsa-miR-548ai, hsa-miR-6837-5p, hsa-miR-22-5p, hsa-miR-125a-5p, hsa-miR-2115-3p, hsa-miR-6880-5p, hsa-miR-4478, hsa-miR-548l, hsa-miR-548e-5p, hsa-miR-4307, hsa-miR-6841-3p,
hsa-miR-4789-3p, hsa-miR-548f-5p, hsa-miR-6832-3p, hsa-miR-6803-5p, hsa-miR-30b-5p, hsa-miR-3173-3p, hsa-miR-548aj-3p, hsa-miR-550a-3p, hsa-miR-182-3p, hsa-miR-3686, hsa-miR-5690, hsa-miR-3667-3p, hsa-miR-410-3p, hsa-miR-5089-5p, hsa-miR-3681-3p, hsa-miR-152-5p, hsa-miR-1208, hsa-miR-4534, hsa-miR-3667-5p, hsa-miR-497-5p, hsa-miR-1200, hsa-miR-3180-5p, hsa-miR-6718-5p, hsa-miR-6073, hsa-miR-135a-3p,
hsa-miR-7108-5p, hsa-miR-6819-5p, hsa-miR-181d-5p, hsa-miR-363-3p, hsa-miR-659-3p, hsa-miR-891a-5p, hsa-miR-6859-5p, hsa-miR-99b-5p, hsa-miR-9500, hsa-miR-198, hsa-miR-6741-5p, hsa-miR-888-5p, hsa-miR-34c-5p, hsa-miR-548av-5p, hsa-miR-4441, hsa-miR-221-3p, hsa-miR-6833-5p, hsa-miR-567, hsa-miR-3921, hsa-miR-3934-5p, hsa-miR-7856-5p, hsa-miR-6728-5p, hsa-miR-548ap-5p, hsa-miR-6811-3p, hsa-miR-548j-5p,
hsa-miR-588, hsa-miR-493-3p, hsa-miR-6781-3p, hsa-miR-4752, hsa-miR-6893-5p, hsa-miR-6501-5p, hsa-miR-92b-3p, hsa-miR-8066, hsa-miR-520c-5p, hsa-miR-3976, hsa-miR-6734-5p, hsa-miR-1231, hsa-miR-1262, hsa-miR-3973, hsa-miR-4777-5p, hsa-miR-5588-3p, hsa-miR-6840-3p, hsa-miR-361-5p, hsa-miR-449b-3p, hsa-miR-6505-5p, hsa-miR-146b-5p, hsa-miR-5584-5p, hsa-miR-208b-5p, hsa-miR-3678-3p, hsa-miR-6860
